Gene set: pronephros formation (GO:0072116)
Species: Danio rerio
Database: FishEnrichr library GO Biological Process GeneRIF Predicted zscore
Set type: genes predicted for the term from their co-expression with genes already linked to it

Genes (87):
ahctf1, ajuba, aldh1a2, anln, ascl1a, aspm, barx1, boc, buc, ca15b, cad, casp2, cdh2, cdkl1, cdon, cemip2, cep290, cep72, cfap53, col18a1a, creb3l2, cse1l, csnk1da, cxcl18b, daw1,
dla, dlx2a, dlx5a, dmrt1, dnmt1, drc4, ephb4b, erbb2, fgfr1a, fn1a, foxc1b, foxj1a, fzd7a, gbx2, gli2a, hapln1a, hells, hey1, hmmr, hspa5, ippk, irag2, jdp2b, jmjd6, kif11,
kif17, klf4, lamb1a, lmo7b, micall2a, micall2b, mid1ip1l, mmp14b, myh9a, mylipa, myo1b, nusap1, pard6gb, pdgfra, pdgfrb, pitx3, piwil2, pkd2, plk1, plxnb2a.1, prdm5, prpf8, quob, racgap1, rbpja,
rnf213a, sass6, slc25a25a, slc2a10, spry4, sulf1, sycp1, tfap2a, tnpo2a, top2a, wnt5b, yap1
